# drug induced life span variant

Organism: Caenorhabditis elegans
Source: WormBase phenotype annotations

Life span of the animal is not influenced by drug exposure in the same manner as control animals.

Genes whose perturbation gives this phenotype (11):
- lin-3 (EGF-like domain-containing protein;Protein lin-3): (RNAi) WBPaper00046137
- gas-1 (putative NADH dehydrogenase): (allele) WBPaper00040161
- eat-2 (Neuronal acetylcholine receptor subunit eat-2): (allele) WBPaper00035656
- sir-2.1 (NAD-dependent protein deacetylase sir-2.1): (allele) WBPaper00026929
- aak-2 (5'-AMP-activated protein kinase catalytic subunit alpha-2): (allele) WBPaper00035656
- par-4 (Serine/threonine-protein kinase par-4): (allele) WBPaper00035656
- glp-1 (glp-1/Notch intracellular domain): (allele) WBPaper00040161
- bec-1 (Beclin homolog): (RNAi) WBPaper00035496
- skn-1 (BZIP domain-containing protein;Protein skinhead-1): (allele) WBPaper00035656
- mev-1 (Succinate dehydrogenase cytochrome b560 subunit, mitochondrial): (allele) WBPaper00040524
- let-23 (Receptor tyrosine-protein kinase let-23;receptor protein-tyrosine kinase): (RNAi) WBPaper00046137

Identifier: WBPhenotype:0001871
Parent terms: is a life span phenotype; is a drug response variant
